# GUU codon-amino acid adaptor activity

Organism: Drosophila melanogaster
Source: Gene Ontology annotations
Aspect: molecular function
Evidence codes: ISM sequence model

A triplet codon-amino acid adaptor activity that recognizes a GUU codon.

Genes annotated directly (6):
- tRNA:Val-AAC-2-2 (transfer RNA:Valine-AAC 2-2): enables, ISM PMID:26673694
- tRNA:Val-AAC-1-1 (transfer RNA:Valine-AAC 1-1): enables, ISM PMID:26673694
- tRNA:Val-AAC-2-4 (transfer RNA:Valine-AAC 2-4): enables, ISM PMID:26673694
- tRNA:Val-AAC-2-3 (transfer RNA:Valine-AAC 2-3): enables, ISM PMID:26673694
- tRNA:Val-AAC-1-2 (transfer RNA:Valine-AAC 1-2): enables, ISM PMID:26673694
- tRNA:Val-AAC-2-1 (transfer RNA:Valine-AAC 2-1): enables, ISM PMID:26673694

Identifier: GO:0033449
Synonyms: GTT codon-amino acid adaptor activity
Parent terms: is a triplet codon-amino acid adaptor activity
